Phenotype: DEL
Species: Danio rerio
Database: ZFIN single-gene phenotypes, by affected structure or process
Description: A multilayer of deep cells of fairly uniform thickness that forms during early epiboly (at dome stage; upon conversion of the blastodisc to the blastoderm); during gastrulation the DEL (deep cell layer) gives rise to the epiblast and hypoblast.
Identifier: ZFA:0000711
Synonyms: deep cell layer; DEL cells
Parent terms: is a anatomical entity; is a embryonic structure; part of blastoderm
Aspect: zebrafish anatomy

Genes whose perturbation gives this phenotype (17):
- apoc1 (apolipoprotein C1): (epiboly arrested) WT + MO3-apoc1 ZDB-PUB-131204-4; (epiboly temporally extended) WT + MO3-apoc1 ZDB-PUB-131204-4
- ccnb1 (cyclin B1): (cell division decreased rate) ccnb1<zf3075/zf3075> ZDB-PUB-190402-8
- cdh1 (cadherin 1, type 1, E-cadherin (epithelial)): (position) cdh1<rk3/rk3> ZDB-PUB-050523-7; (detached from EVL) WT + MO6-cdh1 ZDB-PUB-050523-7; (mislocalised) WT + MO3-cdh1 ZDB-PUB-120106-13
- cfl1 (cofilin 1): (detached from EVL) AB/TU + MO2-cfl1 ZDB-PUB-110110-17; (circular) AB/TU + MO2-cfl1 ZDB-PUB-110110-17
- chuk (component of inhibitor of nuclear factor kappa B kinase complex): (extracellular space decreased area) chuk<p20ad/p20ad> ZDB-PUB-100811-10
- ctnna1 (catenin alpha 1): (plasma membrane protruding) WT + MO1-ctnna1 ZDB-PUB-120106-13; (plasma membrane decreased amount) WT + MO1-ctnna1 ZDB-PUB-120106-13; (cytoplasm decreased amount) WT + MO1-ctnna1 ZDB-PUB-120106-13
- ctsba (cathepsin Ba): (epiboly delayed) ctsba<p24bdth/+> (TL) ZDB-PUB-160220-5
- ezrb (ezrin b): (plasma membrane protruding) WT + MO1-ezrb ZDB-PUB-120106-13
- flot2a (flotillin 2a): (cell-cell junction decreased amount) AB + MO3-flot2a ZDB-PUB-170223-1; (cell migration involved in gastrulation delayed) AB + MO3-flot2a ZDB-PUB-170223-1; (cell migration involved in gastrulation process quality) AB + MO3-flot2a ZDB-PUB-170223-1
- nanog (nanog homeobox): (increased amount) nanog<m1435/m1435> ZDB-PUB-171204-8
- pou5f3 (POU domain, class 5, transcription factor 3): (increased thickness) pou5f3<m793/m793> ZDB-PUB-130403-18; (epiboly delayed) pou5f3<m793/m793> ZDB-PUB-130403-18; (translucent) pou5f3<m793/m793> (AB) ZDB-PUB-080218-29
- prnpb (prion protein b): (cell circular) WT + MO1-prnpb ZDB-PUB-090318-9; (increased accumulation DEL cytoplasmic vesicle) WT + MO1-prnpb ZDB-PUB-090318-9; (cytosol mislocalised) WT + MO1-prnpb + MO2-prnpb ZDB-PUB-160211-12; 7 more
- rab25a (RAB25, member RAS oncogene family a): (epiboly delayed) rab25a<uot10/uot10> ZDB-PUB-210324-8; (epiboly delayed) rab25a<uot9/uot9> ZDB-PUB-210324-8
- rab25b (RAB25, member RAS oncogene family b): (epiboly delayed) rab25b<uot11/uot11> ZDB-PUB-210324-8
- rab5c (RAB5C, member RAS oncogene family): (increased thickness) AB/TL + MO1-rab5c ZDB-PUB-130403-18
- rhov (ras homolog family member V): (position) WT + MO1-rhov ZDB-PUB-100427-4
- zmiz2 (zinc finger, MIZ-type containing 2): (cell migration decreased rate) WT + MO1-zmiz2 ZDB-PUB-150429-15; (cell migration process quality) WT + MO1-zmiz2 ZDB-PUB-150429-15
